oxaloacetate tautomerase activity
Canis lupus familiaris, Gene Ontology annotations

Catalysis of the reaction: oxaloacetate = enol-oxaloacetate.

Identifier: GO:0050163
Parent terms: is a intramolecular oxidoreductase activity, interconverting keto- and enol-groups
Aspect: molecular function
Evidence codes: IEA electronic annotation

Genes annotated directly (2):
- FAHD1 (FAH domain containing oxaloacetate decarboxylase 1): enables, IEA
- FAHD2A (fumarylacetoacetate hydrolase domain containing 2A): enables, IEA
